GO term: insulin catabolic process
Species: Canis lupus familiaris
Database: Gene Ontology annotations
Description: The chemical reactions and pathways resulting in the breakdown of insulin.
Identifier: GO:1901143
Synonyms: insulin breakdown; insulin catabolism; insulin degradation
Parent terms: is a protein catabolic process; is a insulin metabolic process
Aspect: biological process
Evidence codes: IEA electronic annotation

Genes annotated directly (1):
- CTSD (cathepsin D): involved in, IEA
